# 2-phospho-D-glycerate

Organism: Homo sapiens
Source: DSigDB
Evidence: text mining of abstracts

Genes named with it (3):
- ENO1 (enolase 1): PMID 21697600, 20433201, 20433201, 21382423, 22750626, 21674187
- HK1 (hexokinase 1): PMID 20433201, 21382423, 20530968, 22813930, 23153533, 20690637
- PLG (plasminogen): PMID 22083700, 22083700, 24605649, 24605649, 22577163
